# ABplpaaappa

Organism: Caenorhabditis elegans
Source: WormBase anatomy annotations

embryonic cell

Genes expressed here (4):
- egl-18 (Putative transcription factor egl-18): WBPaper00004833
- elt-6 (Transcription factor elt-6): WBPaper00004833
- hcp-3 (Histone H3-like centromeric protein hcp-3): uncertain, WBPaper00005281
- ten-1 (EGF-like domain-containing protein;Teneurin-1;Tox-GHH domain-containing protein): WBPaper00025239

Genes expressed here: enriched, WBPaper00061340 (298):
aat-3, agr-1, AH9.3, amx-1, arcp-1, arl-13, arl-3, asp-4, ast-1, atgp-1, bam-2, bbs-1, bbs-2, bbs-4, bbs-5, bbs-8, bbs-9, C02B10.3, C03A7.2, C04A11.2, C05C12.1, C10A4.3, C13F10.6, C17C3.5, C23F12.4,
C24H12.2, C27A2.8, C33A12.3, C33A12.4, C37H5.13, C43D7.8, C43H6.6, C44B11.6, C46F11.6, C48D1.1, C54E10.6, cank-26, cav-1, ccb-2, ccep-135, ccep-290, cdh-12, cdh-3, cdk-1, cec-1, cec-8, ceh-48, cest-19, cfap-20, che-10,
che-11, che-13, che-2, clc-6, cle-1, cnt-2, crb-1, cya-1, cyb-1, D1081.6, daf-10, daf-19, daf-42, dgk-1, dhhc-11, dnj-25, dop-2, dro-1, drp-1, dyf-1, dyf-11, dyf-13, dyf-17, dyf-2, dyf-3,
dyf-5, dyf-7, dyla-1, dylt-2, dzpr-1, E01G4.5, E01G6.2, egl-1, egl-43, egl-46, F01E11.3, F08C6.5, F08G2.4, F10A3.17, F11G11.4, F18G5.6, F19B10.13, F22E5.20, F26F12.3, F35D2.3, F36F2.8, F38B7.3, F41D9.2, F47B10.9, F48E3.6,
F48E3.9, F53G12.4, F57A8.1, F57H12.5, F58A6.2, F58D2.2, F58D2.4, F58D2.5, F59B10.2, famh-161, fbxa-81, fbxb-100, fbxb-42, fbxb-43, fbxb-44, fbxb-45, fbxb-69, fbxb-70, fbxb-77, fkh-8, flwr-1, fmi-1, frm-2, fsn-1, gcy-33,
gnrr-6, grd-1, grl-25, gsp-4, gtl-1, ham-1, hbl-1, her-1, hil-2, hil-3, hil-7, his-24, hlh-27, hlh-3, hmg-1.1, hmg-1.2, hmg-11, htz-1, hum-2, iars-2, icp-1, ife-1, ift-139, ift-20, ift-74,
ift-81, ifta-1, ifta-2, ins-11, ins-3, ins-37, jbts-14, K01F9.2, K04F10.2, K07C11.10, K07F5.17, K08E7.6, K11G9.5, knl-2, kola-3, lat-1, lgc-20, lgl-1, lin-17, lipl-7, lmn-1, M01D1.12, M01H9.5, M199.2, madf-5,
magu-2, mapk-15, math-34, mau-8, mbk-2, mec-12, mec-6, mel-11, mkk-4, mks-1, mks-3, mks-6, mksr-2, nape-2, nhr-183, nlg-1, nphp-1, nphp-4, npr-29, nssp-20, nssp-88, nud-1, ocr-4, oma-1, osm-1,
osm-12, osm-5, osm-6, osta-1, pac-1, pcrg-1, plr-1, pqn-65, ptrn-1, R01H2.8, R05G6.5, R07E5.17, R11G1.2, rab-10, rab-28, ral-1, rege-1, rol-6, rpi-2, rsa-1, rsa-2, rsp-2, skr-19, sma-4, smrn-1,
sox-3, str-109, str-81, swsn-9, syd-9, sym-3, sysm-1, T01B10.5, T02C1.2, T02G5.3, T04D3.5, T05B11.7, T05B4.13, T08G11.3, T09B4.5, T19D12.6, T23C6.4, T24B8.3, T28B8.1, talp-3, tbb-4, tbca-1, tbcb-1, tcl-2, tctn-1,
tmem-107, tmem-17, tmem-189, tmem-218, tmem-231, tpxl-1, trh-1, ttc-37, ttm-5, tyr-1, ubc-17, ugt-50, unc-129, unc-75, unc-83, unc-84, vab-3, wdr-60, wrk-1, wrm-1, xbx-1, xbx-4, Y102A11A.9, Y17D7B.10, Y17D7C.6,
Y17G9B.11, Y17G9B.8, Y22D7AL.4, Y27F2A.8, Y44E3A.1, Y45G5AM.7, Y47D7A.15, Y49A10A.2, Y50E8A.5, Y54E2A.10, Y54F10BM.9, Y62E10A.6, Y75B8A.18, ZC21.10, zchc-1A, zif-1, ZK177.11, ZK287.1, ZK643.6, ZK682.7, ZK792.4, ZK930.6, ZK973.11

Identifier: WBbt:0006600
Parent terms: is a embryonic cell
